Preauricular skin furrow
Homo sapiens, Human Phenotype Ontology gene annotations

A groove of the skin immediately in front of the ear.

Identifier: HP:0004450
Synonyms: Preauricular skin furrows; Preauricular skin groove; Preauricular skin sulcus; Skin groove in front of the ear; Skin sulcus in front of the ear
Parent terms: is a Abnormal periauricular region morphology

Genes with this phenotype in their diseases (1):
- FGFR2 (fibroblast growth factor receptor 2): Cutis gyrata-acanthosis nigricans-craniosynostosis syndrome (ORPHA:1555, very frequent); Beare-Stevenson cutis gyrata syndrome (OMIM:123790, 2/2)
